Organism: Rattus norvegicus
Source: miEAA, Cellular miRNAome Highly expressed mature

microRNAs (7):
- rno-let-7f-5p
- rno-miR-126a-5p
- rno-miR-146a-5p
- rno-miR-146b-5p
- rno-miR-191a-5p
- rno-miR-486
- rno-miR-99b-5p

microRNA set: Highly expressed in Megakaryocyte derived
